Gene list: regulation of dna replication
Species: Homo sapiens
Database: Harmonizome dataset GO Biological Process Annotations 2015
Description: Any process that modulates the frequency, rate or extent of DNA replication. (Gene Ontology, GO_0006275)
Link: http://amigo.geneontology.org/amigo/term/GO:0006275
Set type: biological process

Genes (120):
- AREG (amphiregulin)
- BMP6 (bone morphogenetic protein 6)
- PID1 (phosphotyrosine interaction domain containing 1)
- TERF1 (telomeric repeat binding factor 1)
- HCRT (hypocretin neuropeptide precursor)
- CDK9 (cyclin dependent kinase 9)
- ILKAP (ILK associated serine/threonine phosphatase)
- CACYBP (calcyclin binding protein)
- IL3 (interleukin 3)
- ESCO2 (establishment of sister chromatid cohesion N-acetyltransferase 2)
- CDC6 (cell division cycle 6)
- TTF1 (transcription termination factor 1)
- DBF4B (DBF4B-CDC7 kinase regulatory subunit)
- PINX1 (PIN2 (TERF1) interacting telomerase inhibitor 1)
- GRHL2 (grainyhead like transcription factor 2)
- MRE11 (MRE11 double strand break repair nuclease)
- TGFB3 (transforming growth factor beta 3)
- TINF2 (TERF1 interacting nuclear factor 2)
- ACVRL1 (activin A receptor like type 1)
- ATRX (ATRX chromatin remodeler)
- TIPIN (TIMELESS interacting protein)
- CERS1 (ceramide synthase 1)
- PPARG (peroxisome proliferator activated receptor gamma)
- E2F8 (E2F transcription factor 8)
- EPO (erythropoietin)
- TGFB1 (transforming growth factor beta 1)
- MCIDAS (multiciliate differentiation and DNA synthesis associated cell cycle protein)
- TSPYL2 (TSPY like 2)
- CDC42 (cell division cycle 42)
- RAC1 (Rac family small GTPase 1)
- PPP2CA (protein phosphatase 2 catalytic subunit alpha)
- ATR (ATR checkpoint kinase)
- CDK1 (cyclin dependent kinase 1)
- TNFAIP1 (TNF alpha induced protein 1)
- HUS1 (HUS1 checkpoint clamp component)
- S100A11 (S100 calcium binding protein A11)
- DNA2 (DNA replication helicase/nuclease 2)
- GREM1 (gremlin 1, DAN family BMP antagonist)
- FGF10 (fibroblast growth factor 10)
- CDC7 (cell division cycle 7)
- WRNIP1 (WRN helicase interacting protein 1)
- STN1 (STN1 subunit of CST complex)
- JUN (Jun proto-oncogene, AP-1 transcription factor subunit)
- SENP2 (SUMO specific peptidase 2)
- ANKRD17 (ankyrin repeat domain 17)
- CTC1 (CST telomere replication complex component 1)
- PARM1 (prostate androgen-regulated mucin-like protein 1)
- GLI1 (GLI family zinc finger 1)
- RAD17 (RAD17 checkpoint clamp loader component)
- IGF1R (insulin like growth factor 1 receptor)
- GDF2 (growth differentiation factor 2)
- E2F7 (E2F transcription factor 7)
- KLF4 (KLF transcription factor 4)
- TICRR (TOPBP1 interacting checkpoint and replication regulator)
- PDS5A (PDS5 cohesin associated factor A)
- GTPBP4 (GTP binding protein 4)
- GMNN (geminin DNA replication inhibitor)
- ZRANB3 (zinc finger RANBP2-type containing 3)
- SMC3 (structural maintenance of chromosomes 3)
- CHEK2 (checkpoint kinase 2)
- SHC1 (SHC adaptor protein 1)
- UCN (urocortin)
- ACD (ACD shelterin complex subunit and telomerase recruitment factor)
- PPP2R1A (protein phosphatase 2 scaffold subunit Aalpha)
- MAPK15 (mitogen-activated protein kinase 15)
- MAS1 (MAS1 proto-oncogene, G protein-coupled receptor)
- CDK2 (cyclin dependent kinase 2)
- BMP5 (bone morphogenetic protein 5)
- NBN (nibrin)
- CCDC88A (coiled-coil and HOOK domain protein 88A)
- PDGFC (platelet derived growth factor C)
- DSCC1 (DNA replication and sister chromatid cohesion 1)
- WRAP53 (WD repeat containing antisense to TP53)
- KCTD13 (potassium channel tetramerization domain containing 13)
- BLM (BLM RecQ like helicase)
- ATF1 (activating transcription factor 1)
- EHMT2 (euchromatic histone lysine methyltransferase 2)
- TNKS (tankyrase)
- PDGFB (platelet derived growth factor subunit B)
- WAPL (WAPL cohesin release factor)
- LIG3 (DNA ligase 3)
- CALR (calreticulin)
- TNKS2 (tankyrase 2)
- INS (insulin)
- PDGFRA (platelet derived growth factor receptor alpha)
- STAG2 (STAG2 cohesin complex component)
- ESCO1 (establishment of sister chromatid cohesion N-acetyltransferase 1)
- IGF1 (insulin like growth factor 1)
- SMC1A (structural maintenance of chromosomes 1A)
- ENPP7 (ectonucleotide pyrophosphatase/phosphodiesterase 7)
- EGFR (epidermal growth factor receptor)
- FBXW7 (F-box and WD repeat domain containing 7)
- ID3 (inhibitor of DNA binding 3)
- INO80 (INO80 complex ATPase subunit)
- NF2 (NF2, moesin-ezrin-radixin like (MERLIN) tumor suppressor)
- GLI2 (GLI family zinc finger 2)
- TP53 (tumor protein p53)
- STOML2 (stomatin like 2)
- PML (PML nuclear body scaffold)
- MAP2K4 (mitogen-activated protein kinase kinase 4)
- KITLG (KIT ligand)
- CSF2 (colony stimulating factor 2)
- MEN1 (menin 1)
- HRAS (HRas proto-oncogene, GTPase)
- CDAN1 (codanin 1)
- NPM2 (nucleophosmin/nucleoplasmin 2)
- PIF1 (PIF1 5'-to-3' DNA helicase)
- BRCA2 (BRCA2 DNA repair associated)
- TERF2 (telomeric repeat binding factor 2)
- INSR (insulin receptor)
- CDT1 (chromatin licensing and DNA replication factor 1)
- PLA2G1B (phospholipase A2 group IB)
- BMP4 (bone morphogenetic protein 4)
- IL6 (interleukin 6)
- WIZ (WIZ zinc finger)
- POT1 (protection of telomeres 1)
- PCNA (proliferating cell nuclear antigen)
- LONP1 (lon peptidase 1, mitochondrial)
- PDGFA (platelet derived growth factor subunit A)
- EREG (epiregulin)
